Organism: Homo sapiens
Source: Gene Ontology annotations
Aspect: molecular function
Evidence codes: IDA direct assay; IEA electronic annotation; TAS traceable author statement

Genes annotated directly (2):
- LMNA (lamin A/C): enables, IDA PMID:2188730; IDA PMID:2344612; IDA PMID:24741066; IDA PMID:37788673; 2 more
- LMNB1 (lamin B1): enables, TAS PMID:7557986; IEA

GO term: structural constituent of nuclear lamina
The action of a molecule that contributes to the structural integrity of nuclear lamina.
Identifier: GO:0160123
Parent terms: is a structural molecule activity
